nucleotidyltransferase activity
Bos taurus, Gene Ontology annotations

Catalysis of the transfer of a nucleotidyl group from one compound (donor) to another (acceptor).

Identifier: GO:0016779
Parent terms: is a transferase activity, transferring phosphorus-containing groups
Child terms with annotated genes: polyribonucleotide nucleotidyltransferase activity (1); deoxycytidyl transferase activity (1); DNA polymerase activity (31); L-threonylcarbamoyladenylate synthase activity (1); adenylyltransferase activity (28); cytidylyltransferase activity (9); guanylyltransferase activity (8); uridylyltransferase activity (7); RNA polymerase activity (27); template-free RNA nucleotidyltransferase activity (1); diadenylate cyclase activity (1); cyclic GMP-AMP synthase activity (1)
Aspect: molecular function
Evidence codes: IBA biological aspect of ancestor; IEA electronic annotation; ISS sequence or structural similarity

Genes annotated directly (1):
- MOCS3 (molybdenum cofactor synthesis 3): enables, IEA; ISS; IBA

Genes annotated directly: enables, IEA (30):
- A0ABI0NQN4
- A0ABI0NR23
- A0ABI0NTA4
- A0ABI0P1G1
- A0ABI0P1R5
- BABAM2 (BRISC and BRCA1 A complex member 2)
- CTU1 (cytosolic thiouridylase subunit 1)
- CTU1B (cytosolic thiouridylase subunit 1B)
- CTU2 (cytosolic thiouridylase subunit 2)
- DNTT (DNA nucleotidylexotransferase)
- G5E6K1
- LYRM1 (LYR motif containing 1)
- NMNAT1 (nicotinamide nucleotide adenylyltransferase 1)
- NUDT5 (nudix hydrolase 5)
- OAS1X (2',5'-oligoadenylate synthetase 1, 40/46kDa)
- OAS1Y (2',5'-oligoadenylate synthetase 1, 40/46kDa)
- OAS1Z (2',5'-oligoadenylate synthetase 1, 40/46kDa)
- OAS2 (2'-5'-oligoadenylate synthetase 2)
- OASL (2'-5'-oligoadenylate synthetase like)
- PAPOLA (poly(A) polymerase alpha)
- PAPOLB (poly(A) polymerase beta)
- PAPOLG (poly(A) polymerase gamma)
- POLB (DNA polymerase beta)
- POLL (DNA polymerase lambda)
- POLM (DNA polymerase mu)
- REV1 (REV1 DNA directed polymerase)
- TERT (telomerase reverse transcriptase)
- TRNT1 (tRNA nucleotidyl transferase 1)
- TUT4 (terminal uridylyl transferase 4)
- TUT7 (terminal uridylyl transferase 7)

Further genes annotated to more specific terms (83):
A0A3Q1LVV9, A0A3Q1LYQ0, A0AAF6ZNZ9, ADCY7, ADGB, CDS1, CDS2, CGAS, CMAS, COASY, CRCP, CRPPA, FHIT, FICD, FLAD1, FPGT, GALT, GDPGP1, GMPPB, GPHN, MTPAP, NMNAT2, PAPSS1, PAPSS2, PCYT1A,
PCYT1B, PCYT2, PNPT1, POLA1, POLD1, POLD3, POLD4, POLE, POLG, POLG2, POLH, POLI, POLK, POLN, POLQ, POLR1A, POLR1B, POLR1C, POLR1D, POLR1H, POLR2A, POLR2B, POLR2C, POLR2E, POLR2F,
POLR2H, POLR2I, POLR2J, POLR2K, POLR2L, POLR3A, POLR3B, POLR3H, POLR3K, POLRMT, PRIM1, PRIMPOL, PTGES3, REV3L, RNGTT, SELENOO, TAMM41, TENT2, TENT4A, TENT4B, TENT5A, TENT5B, TENT5C, TENT5D, TEP1,
TERF2, THG1L, TSLIG1, TUT1, UAP1, UAP1L1, UGP2, YRDC
